Organism: Mus musculus
Source: TransmiR v3, ChIP-seq

Level 1: binding at a predicted promoter (1):
- mmu-mir-1970c

Level 2: binding at a promoter supported by high-throughput data (1):
mmu-mir-6966

Transcription factor: Tgif2 (TGFB-induced factor homeobox 2)
